Organism: Homo sapiens
Source: DisGeNET, all sources
Class: Pathologic Function

Score 0.3 or more (17):
BDNF FGF2 GFAP GRM8 ITGA1 ITGA2 ITGA4 ITGA5 ITGB1 ITGB3 ITGB4 KCNK3 LEPR MAPK1 MAPK3 TNR TNFRSF21

Score 0.1 to 0.3 (20):
ADAR, MTOR, GRN, LAMA2, MAPT, MT-ATP6, POLG, PRNP, PSEN1, TSC1, TSC2, VCP, SQSTM1, NUP62, CHMP2B, TREM2, TMEM106B, SLC30A10, STRADA, C9orf72

Disease: Astrocytosis
UMLS: C3887640
